Organism: Homo sapiens
Source: Probes & Drugs

Targets (8):
- TDP1 (tyrosyl-DNA phosphodiesterase 1): biochemical pActivity 5.8
- HPGD (15-hydroxyprostaglandin dehydrogenase): biochemical pActivity 4.6
- FFP: biochemical pActivity 4.5
- MAPT (microtubule associated protein tau): biochemical pActivity 4.7
- KDM4E (lysine demethylase 4E): biochemical pActivity 5.6
- HTT (huntingtin): biochemical pActivity 4.45
- GAA (alpha glucosidase): biochemical pActivity 4.4
- ALDH1A1 (aldehyde dehydrogenase 1 family member A1): biochemical pActivity 4.55

Compound: PD231355
